# C7 annulus fibrosus

Organism: Mus musculus
Source: Alliance of Genome Resources curated wild-type expression
Aspect: anatomical structure

Genes expressed here (1):
- Cdh2 (cadherin 2): (TS23, RNA in situ) PMID:21267068

Identifier: EMAPA:19465
Parent terms: is a annulus fibrosus; part of C7 intervertebral disc
